Organism: Homo sapiens
Source: Probes & Drugs

Targets (10):
- CDC42 (cell division cycle 42): inhibitor; biochemical pActivity 5.83
- HSP90AA1 (heat shock protein 90 alpha family class A member 1): inhibitor; biochemical pActivity 5.8
- HSP90B1 (heat shock protein 90 beta family member 1): inhibitor; biochemical pActivity 5.84
- HSPE1 (heat shock protein family E (Hsp10) member 1): inhibitor; biochemical pActivity 6.19
- PGK1 (phosphoglycerate kinase 1): inhibitor; biochemical pActivity 6.25
- PKM (pyruvate kinase M1/2): inhibitor; biochemical pActivity 5.95
- PRKACA (protein kinase cAMP-activated catalytic subunit alpha): biochemical pActivity 4.64
- PRKCA (protein kinase C alpha): biochemical pActivity 6.81
- PRKCB (protein kinase C beta): biochemical pActivity 6.81
- PRKCG (protein kinase C gamma): biochemical pActivity 6.81

Compound: RO0318259-000
